Organism: Rattus norvegicus
Source: Gene Ontology annotations
Aspect: biological process
Evidence codes: IMP mutant phenotype; ISO sequence orthology

Genes annotated directly (2):
- Fgf10 (fibroblast growth factor 10): acts upstream of or within, ISO
- Men1 (menin 1): involved in, IMP PMID:15031321

Further genes annotated to more specific terms (25):
- Acvr1
- Acvr1b
- Acvr2a
- Acvr2b
- Cer1 (cerberus 1, DAN family BMP antagonist)
- Csnk2b (casein kinase 2 beta)
- Dact2 (dishevelled-binding antagonist of beta-catenin 2)
- Dmrt1 (doublesex and mab-3 related transcription factor 1)
- Fgf9 (fibroblast growth factor 9)
- Fkbp1a (FKBP prolyl isomerase 1A)
- Fst (follistatin)
- Fstl3 (follistatin like 3)
- Igsf1 (immunoglobulin superfamily, member 1)
- Inha (inhibin subunit alpha)
- Inhba (inhibin subunit beta A)
- Lefty1 (left right determination factor 1)
- Lemd3 (LEM domain containing 3)
- Magi2 (membrane associated guanylate kinase, WW and PDZ domain containing 2)
- Mir210 (microRNA 210)
- Ski (Ski proto-oncogene)
- Smad6 (SMAD family member 6)
- Smad7 (SMAD family member 7)
- Smurf1 (SMAD specific E3 ubiquitin protein ligase 1)
- Synj2bp (synaptojanin 2 binding protein)
- Zc3h3 (zinc finger CCCH type containing 3)

GO term: regulation of activin receptor signaling pathway
Any process that modulates the frequency, rate or extent of the activity of any activin receptor signaling pathway.
Identifier: GO:0032925
Synonyms: regulation of activin receptor signalling pathway
Parent terms: is a regulation of transmembrane receptor protein serine/threonine kinase signaling pathway
Regulates: regulates activin receptor signaling pathway
Child terms with annotated genes: negative regulation of activin receptor signaling pathway (18); positive regulation of activin receptor signaling pathway (7); regulation of nodal signaling pathway (3)
